Organism: Homo sapiens
Source: Rat Genome Database disease ontology annotations
Evidence codes: IAGP association of genotype and phenotype

Genes annotated directly (1):
- MAGI2 (membrane associated guanylate kinase, WW and PDZ domain containing 2): IAGP from ClinVar; IAGP from OMIM; IAGP from ClinVar PMID:18414213; 2 more

Disease: nephrotic syndrome type 15
A familial nephrotic syndrome that has material basis in homozygous or compound heterozygous mutation in the MAGI2 gene on chromosome 7q21.
Identifier: DOID:0080271
Synonyms: MAGI2-RELATED CONDITION; nephrotic syndrome 15; NPHS15
Parent terms: is a autosomal recessive disease; is a familial nephrotic syndrome
